Organism: Homo sapiens
Source: KEA3, STRING library
Content: functional partners from STRING

Associated proteins (2487):
A1BG-AS1, AANAT, AARS1, AARS2, AASDHPPT, AATF, ABCB1, ABCC8, ABCG2, ABCG5, ABCG8, ABL1, ABRAXAS1, ACAN, ACIN1, ACKR2, ACKR4, ACTA1, ACTA2, ACTB, ACTC1, ACTG1, ACTG2, ACTL6A, ADARB1,
ADCK1, ADCK5, ADCY10, ADCY3, ADCY4, ADCY6, ADCY7, ADCY8, ADCY9, ADGRB3, ADGRL3, ADIPOQ, ADORA2B, AEN, AGO2, AGRP, AICDA, AIRE, AKT1, AKT2, AKT3, AKTIP, ALB, ALDH1A1, ALG13,
ALG14, ALK, ALYREF, AMACR, AMD1, AMN1, AMPH, ANAPC1, ANGEL1, ANGEL2, ANGPT1, ANGPT2, ANK1, ANK2, ANK3, ANKAR, ANKDD1A, ANKDD1B, ANKEF1, ANKLE1, ANKRD44, ANKRD53, ANKRD60, ANKRD61, ANKRD65,
ANLN, ANXA5, AP2B1, APAF1, APBB1, APEH, APEX1, APEX2, APLF, APLNR, APOBEC3B, APOC3, APP, APPL1, APTX, AR, ARHGAP11A, ARHGAP11B, ARHGAP32, ARHGEF39, ARHGEF5, ARID1A, ARID2, ARID3A, ARID3B,
ARID3C, ARID4A, ARID4B, ARID5A, ARID5B, ARK2C, ARL11, ARMCX2, ARNT, ARPP21, ARSJ, ASB7, ASF1A, ASF1B, ASH1L, ASPM, ASXL1, ATAD2, ATAD2B, ATAD5, ATF2, ATF3, ATF4, ATF5, ATG7,
ATM, ATMIN, ATP2A1, ATP2A2, ATP2A3, ATP2C1, ATP2C2, ATP7B, ATP8B1, ATR, ATRIP, ATRX, ATXN1, AURKA, AURKB, AURKC, AVEN, AXIN1, AXIN2, AXL, AZGP1, B3GLCT, BABAM1, BABAM2, BACE1,
BAG4, BAK1, BARD1, BAX, BAZ1A, BAZ1B, BAZ2A, BAZ2B, BBC3, BBS4, BCCIP, BCHE, BCKDK, BCL10, BCL11A, BCL2L1, BCL2L10, BCL2L11, BCL2L2, BCL6, BCLAF1, BCR, BDNF, BECN1, BHLHE40,
BHLHE41, BICD1, BICD2, BICRA, BIRC2, BIRC3, BIRC5, BIRC6, BIVM-ERCC5, BLM, BMAL1, BMI1, BMP4, BMP7, BMPR1A, BOLA2, BOLA2B, BOLL, BORA, BPTF, BRAP, BRAT1, BRCA1, BRCA2, BRCC3,
BRD1, BRD2, BRD3, BRD4, BRD8, BRDT, BRIP1, BRMS1, BRMS1L, BRSK1, BRSK2, BTG2, BTK, BTRC, BUB1, BUB1B, BUB1B-PAK6, BUB3, BUD31, CABIN1, CABS1, CACUL1, CALB1, CALM1, CALM2,
CALM3, CAMK1, CAMK1D, CAMK1G, CAMKK1, CAMKK2, CAP1, CAP2, CAPS, CAPS2, CAPSL, CARM1, CASP2, CASP3, CASP6, CASP7, CASP8, CASP9, CAT, CAV1, CBX1, CBX3, CBX5, CCAR2, CCBE1,
CCDC158, CCDC186, CCDC88A, CCDC88B, CCDC88C, CCL21, CCL27, CCNA1, CCNA2, CCNB1, CCNB2, CCNB3, CCNC, CCND1, CCND2, CCND3, CCNE1, CCNE2, CCNF, CCNG1, CCNG2, CCNH, CCNI, CCNI2, CCNJL,
CCNO, CCNP, CCR10, CCR7, CD24, CD34, CD40, CD44, CD48, CD82, CD8A, CDADC1, CDC123, CDC14A, CDC14B, CDC16, CDC20, CDC23, CDC25A, CDC25B, CDC25C, CDC27, CDC34, CDC40, CDC42,
CDC45, CDC5L, CDC6, CDC7, CDC73, CDCA2, CDCA3, CDCA5, CDCA7, CDCA8, CDH1, CDH13, CDH17, CDHR1, CDK1, CDK10, CDK11A, CDK12, CDK14, CDK15, CDK16, CDK17, CDK18, CDK2, CDK3,
CDK4, CDK5, CDK5RAP3, CDK6, CDK7, CDK9, CDKN1A, CDKN1B, CDKN1C, CDKN2A, CDKN2AIP, CDKN2B, CDKN2C, CDKN2D, CDKN3, CDS1, CDS2, CDT1, CDYL, CDYL2, CEBPA, CEBPB, CECR2, CENPA, CENPB,
CENPC, CENPE, CENPF, CENPH, CENPI, CENPK, CENPM, CENPN, CEP104, CEP152, CEP55, CETN2, CETN3, CFI, CFL1, CFL2, CFLAR, CFTR, CHAF1A, CHAF1B, CHCT1, CHD1, CHD1L, CHD3, CHD4,
CHD5, CHD6, CHD7, CHD8, CHD9, CHEK1, CHFR, CHGA, CHGB, CHKA, CHKB, CHMP3, CHRAC1, CHTF18, CHTF8, CIAO1, CIAPIN1, CILK1, CITED2, CKS1B, CKS2, CLIP4, CLOCK, CLSPN, CNBD2,
CNNM1, CNNM2, CNNM3, CNNM4, CNOT3, CNOT6, CNOT6L, CNOT7, CNOT8, CNPPD1, CNTD1, CNTLN, COMT, COPB1, COPG1, COPG2, COPS5, CORO1A, CORO1B, CORO1C, CORO2A, CORO2B, CORO6, COX11, CP,
CPAP, CPE, CPNE3, CRADD, CRB2, CREB1, CREB3L2, CREBBP, CRTC2, CRY1, CRY2, CSF3R, CSNK1A1, CSNK1A1L, CSNK1D, CSNK1E, CSNK1G1, CSNK1G2, CSNK1G3, CSNK2A1, CSNK2A2, CSNK2B, CST8, CSTF1, CSTF2,
CSTF2T, CT55, CTBP2, CTC1, CTCF, CTCFL, CTNNB1, CTSG, CUL1, CUL2, CUL3, CUL4A, CUL4B, CUL5, CUL9, CXCL12, CXCL8, CXCR4, CYB5R4, CYCS, CYLD, CYP17A1, CYP19A1, CYP1A1, CYP1B1,
CYP3A4, DAAM1, DACT1, DAPK1, DAPK2, DAPK3, DAXX, DBF4, DBF4B, DCK, DCLK1, DCLRE1A, DCLRE1B, DCLRE1C, DCTD, DCTPP1, DDB1, DDB2, DDI1, DDIT3, DDX10, DDX11, DDX18, DDX20, DDX21,
DDX27, DDX39A, DDX39B, DDX4, DDX41, DDX5, DDX53, DDX55, DDX6, DECR1, DERL2, DESI1, DESI2, DET1, DHFR, DHX36, DHX37, DHX9, DIABLO, DICER1, DIRAS3, DKC1, DKK1, DKK2, DKK3,
DKK4, DLGAP5, DMAP1, DMBT1, DMC1, DNA2, DNAAF4, DNAI7, DNAJC6, DNAJC9, DNASE2, DNASE2B, DNM1, DNM1L, DNM2, DNM3, DNMT1, DNMT3A, DNMT3B, DNTT, DOCK5, DONSON, DOT1L, DPF3, DRC11,
DRC4, DROSHA, DSCC1, DSTN, DTL, DTYMK, DUSP1, DUSP10, DUSP12, DUSP13B, DUSP14, DUSP15, DUSP16, DUSP18, DUSP19, DUSP2, DUSP21, DUSP22, DUSP23, DUSP26, DUSP28, DUSP29, DUSP3, DUSP4, DUSP5,
DUSP6, DUSP7, DUSP8, DUSP9, DUT, DXO, DYNLL1, DYRK1A, DYRK1B, DYRK2, DYRK3, DYRK4, DZIP3, E2F1, E2F2, E2F3, E2F4, E2F5, E2F6, E2F7, E2F8, E4F1, ECT2, ECT2L, EFCAB11,
EFHB, EGF, EGFR, EGR1, EGR2, EHBP1, EHMT1, EHMT2, EIF1AX, EIF3I, EIF4A3, EIF4E, EIF4E1B, EIF4EBP1, EIF6, ELAC2, ELANE, ELAVL1, ELAVL2, ELAVL3, ELAVL4, ELSPBP1, EME1, EME2, EMID1,
EML4, EMSY, ENDOG, ENSA, EP300, EP400, EP400P1, EPC2, EPCAM, EPHA3, EPHB2, EPM2A, EPS15, EPS15L1, EQTN, ERBB2, ERC1, ERCC1, ERCC2, ERCC3, ERCC4, ERCC5, ERCC6, ERCC6L, ERCC6L2,
ERCC8, ERO1A, ERVW-1, ESCO1, ESCO2, ESM1, ESPL1, ESR1, ESR2, ESS2, ETS1, ETS2, ETV1, ETV6, EWSR1, EXD1, EXD2, EXO1, EXT1, EXTL1, EZH1, EZH2, EZR, FAAP100, FAAP24,
FABP7, FADD, FAM117B, FAN1, FANCA, FANCB, FANCC, FANCD2, FANCE, FANCF, FANCG, FANCI, FANCL, FANCM, FAS, FASLG, FBH1, FBXL19, FBXL3, FBXO4, FBXO43, FBXO5, FBXW10, FBXW7, FBXW8,
FCGR1BP, FEN1, FGF13, FGF2, FGFR2, FHIT, FIRRM, FKBP1C, FKBP7, FKBPL, FLI1, FLT1, FLT3, FMN1, FN1, FNDC3A, FOS, FOXA1, FOXC1, FOXG1, FOXK1, FOXK2, FOXL1, FOXM1, FOXO1,
FOXO3, FOXO4, FRAT1, FRMPD4, FRS2, FRY, FURIN, FYN, FYRD1, FZR1, G2E3, GABARAP, GABARAPL1, GABARAPL2, GABRR3, GADD45A, GADD45G, GAK, GALK2, GALNT12, GAMT, GAP43, GAPDH, GATA1, GATA2,
GATA3, GATA4, GCC2, GCG, GCNA, GDF15, GEN1, GFI1, GGT1, GINS1, GINS2, GINS3, GINS4, GLI1, GLI2, GLI3, GLRX3, GLRX5, GMNC, GMNN, GNA12, GNA13, GNAI3, GNAO1, GNAQ,
GNAS, GNMT, GNPNAT1, GOLGA6L2, GORAB, GPALPP1, GPR148, GPS2, GPSM1, GPSM2, GPX1, GPX2, GREM1, GRM8, GRTP1, GSK3A, GSK3B, GSTM1, GSTP1, GTF2F1, GTF2F2, GTF2H1, GTF2H3, GTSE1, GUCY2C,
GUCY2F, GZF1, H1-0, H1-1, H1-10, H1-2, H1-3, H1-4, H1-5, H1-6, H1-8, H2AB1, H2AB2, H2AB3, H2AC1, H2AC11, H2AC12, H2AC13, H2AC14, H2AC15, H2AC16, H2AC17, H2AC18, H2AC20, H2AC21,
H2AC25, H2AC4, H2AC6, H2AC7, H2AC8, H2AJ, H2AX, H2AZ1, H2AZ2, H2BC1, H2BC11, H2BC12, H2BC12L, H2BC13, H2BC14, H2BC15, H2BC17, H2BC21, H2BC26, H2BC3, H2BC5, H2BC9, H3-3A, H3-3B, H3-4,
H3-5, H3-7, H3C1, H3C10, H3C11, H3C12, H3C13, H3C14, H3C15, H3C2, H3C3, H3C4, H3C6, H3C7, H3C8, H4C1, H4C11, H4C12, H4C13, H4C14, H4C15, H4C16, H4C2, H4C3, H4C4,
H4C5, H4C6, H4C7, H4C8, H4C9, HACE1, HAPLN1, HASPIN, HAUS6, HCK, HDAC1, HDAC10, HDAC11, HDAC2, HDAC3, HDAC4, HDAC5, HDAC6, HDAC7, HDAC8, HDAC9, HELB, HELLS, HELQ, HELZ,
HELZ2, HEPH, HEPHL1, HERC1, HERC2, HEY1, HFE, HGS, HIC1, HIF1A, HIP1, HIPK1, HIPK2, HIPK3, HIPK4, HIRA, HK2, HLTF, HMBS, HMG20A, HMG20B, HMGA2, HMGB1, HMGB2, HMGB3,
HMGB4, HMGN1, HMMR, HMOX2, HNF1B, HNRNPA0, HNRNPA1, HNRNPA2B1, HNRNPC, HNRNPD, HNRNPK, HNRNPL, HNRNPM, HNRNPU, HNRNPUL1, HOOK1, HOOK2, HORMAD1, HORMAD2, HOXA5, HOXB13, HOXC5, HP1BP3, HPF1, HPGDS,
HPN, HPRT1, HR, HRAS, HSCB, HSP90AA1, HSP90AB1, HSPA1A, HSPA4, HSPA5, HSPA8, HSPB1, HSPB2, HSPB3, HTATIP2, HTT, HUNK, HUS1, HUS1B, HUWE1, IBA57, ICAM1, IDH1, IDH2, IFI35,
IFIT1, IFIT1B, IFIT2, IFIT3, IFIT5, IFNA17, IFNA2, IFNA21, IFNB1, IFNG, IGF1, IGF1R, IGF2, IGFBP1, IGFBP3, IGFBP7, IGHMBP2, IGHV4-38-2, IKBKG, IKZF1, IL16, IL1B, IL2, IL2RA, IL6,
IL7, ILK, ILKAP, INCENP, ING1, ING2, ING3, ING4, ING5, INO80, INS, INSIG1, INSIG2, INSR, INTS11, INTS3, IP6K1, IP6K2, IP6K3, IPMK, IPO4, IPO5, IQCB1, IRAK4, IRGM,
IRS1, IRS2, ISG20, ISG20L2, ITCH, ITGA6, ITPKA, ITPKB, ITPKC, ITPR1, ITPR3, IVL, JADE1, JAK2, JAK3, JAZF1, JMJD1C, JMY, JUN, KAT2A, KAT2B, KAT5, KAT6A, KAT6B, KAT7,
KAT8, KCTD19, KDM1A, KDM2A, KDM2B, KDM3A, KDM3B, KDM4A, KDM4B, KDM4C, KDM4D, KDM4E, KDM5B, KDM6A, KDM6B, KDR, KEAP1, KHSRP, KIF11, KIF12, KIF13A, KIF13B, KIF14, KIF15, KIF16B,
KIF17, KIF18A, KIF18B, KIF19, KIF1A, KIF1B, KIF1C, KIF20A, KIF20B, KIF21A, KIF21B, KIF22, KIF23, KIF24, KIF25, KIF26A, KIF26B, KIF27, KIF2A, KIF2B, KIF2C, KIF3A, KIF3B, KIF3C, KIF4A,
KIF4B, KIF5A, KIF5B, KIF5C, KIF6, KIF7, KIF9, KIFC1, KIFC2, KIFC3, KIT, KITLG, KLF10, KLF14, KLF4, KLF5, KLF6, KLHL24, KLHL29, KLK3, KLRG1, KLRK1, KMT2A, KMT2B, KMT2C,
KMT2D, KMT5A, KNL1, KNTC1, KPNA1, KPNA2, KPNA3, KPNA4, KPNA5, KPNA6, KPNA7, KPNB1, KRAS, KRT14, KRT5, KRT6A, KSR1, L1CAM, LAMA1, LAMA2, LAMA3, LAMA4, LAMA5, LAMC1, LAMC2,
LAMC3, LAPTM4B, LATS2, LCAT, LCK, LCN2, LDB1, LDB2, LEKR1, LEP, LGALS4, LGI1, LGR5, LIG1, LIG3, LIG4, LIN54, LMF1, LMNA, LMNB1, LMNB2, LMO2, LMTK2, LONRF2, LONRF3,
LRRC27, LRRK2, LSM1, LSP1, LTA, LYN, MACROD2, MACROH2A1, MACROH2A2, MAD1L1, MAD2L1, MAD2L2, MAEL, MAF, MAGED2, MAK, MAP1A, MAP1B, MAP1LC3A, MAP1LC3B, MAP1LC3B2, MAP1LC3C, MAP1S, MAP2K1, MAP2K2,
MAP2K3, MAP2K4, MAP2K6, MAP2K7, MAP3K1, MAP3K15, MAP3K21, MAP3K5, MAP3K6, MAP3K8, MAPK1, MAPK10, MAPK11, MAPK12, MAPK13, MAPK14, MAPK15, MAPK3, MAPK7, MAPK8, MAPK9, MAPKAPK2, MAPRE1, MAPRE2, MAPRE3,
MARCHF1, MARCHF10, MARCHF11, MARCHF2, MARCHF3, MARCHF4, MARCHF6, MARCHF7, MARCHF8, MARCHF9, MARK3, MAST1, MAST2, MAST3, MAST4, MASTL, MAU2, MBD4, MCF2, MCIDAS, MCL1, MCM10, MCM2, MCM3, MCM3AP,
MCM4, MCM5, MCM6, MCM7, MCM8, MCM9, MCMBP, MCMDC2, MCPH1, MDC1, MDM2, MDM4, MEAF6, MED21, MED28, MEGF10, MEGF11, MEGF6, MEIOB, MELK, MEN1, MET, METTL14, MFN1, MFN2,
MGAM, MGMT, MICA, MINDY1, MIS18BP1, MITF, MKI67, MLH1, MLH3, MLLT1, MLLT3, MMP2, MMP9, MMS22L, MND1, MOK, MORF4L1, MOS, MOV10, MOV10L1, MPHOSPH8, MRC1, MRE11, MRNIP, MRPL36,
MRPL44, MSH2, MSH3, MSH4, MSH5, MSH6, MSMB, MSR1, MT-CO1, MT2A, MTA2, MTF1, MTFR2, MTHFD1, MTOR, MTPAP, MUC1, MUS81, MUTYH, MX1, MX2, MXI1, MYB, MYBL2, MYC,
MYCN, MYEF2, MYF5, MYH1, MYH10, MYH11, MYLK, MYLK2, MYLK4, MYO18A, MYO19, MYO1A, MYO1B, MYO1C, MYO1D, MYO1G, MYO1H, MYO5A, MYO5B, MYO5C, MYOD1, MYOG, MYOM2, MYT1, NAA40,
NABP2, NAMPT, NANOG, NANOS1, NANOS2, NASP, NBN, NBR1, NCAPD2, NCAPD3, NCAPG, NCAPG2, NCAPH, NCOA3, NCOA4, NCOR1, NCOR2, NDC80, NDE1, NEDD8, NEIL1, NEIL2, NEIL3, NEK10, NEK2,
NEK3, NEK6, NEK9, NELFB, NES, NF1, NF2, NFAT5, NFATC2, NFATC2IP, NFATC3, NFATC4, NFIL3, NFKB1, NFKB2, NFRKB, NFYA, NFYB, NFYC, NHEJ1, NIFK, NIM1K, NIPBL, NISCH, NKX3-1,
NME1, NME7, NMNAT1, NOCT, NOL3, NONO, NOP14, NOP53, NOS3, NOTCH1, NOTCH2, NOTCH3, NPAS1, NPAS2, NPAT, NPL, NPM1, NQO1, NQO2, NR1D1, NR1D2, NR3C1, NRAS, NSD1, NSD2,
NSD3, NSMCE2, NTHL1, NTNG1, NTRK1, NUCLEOLIN, NUDT1, NUDT5, NUF2, NUMA1, NUMB, NUP107, NUP153, NUP35, NUSAP1, NVL, NXF1, NXF2, NXF2B, NXF3, NXF5, ODAD4, OGG1, OGT, OIP5,
OLIG2, OPA1, OPHN1, ORC1, ORC2, ORC3, ORC4, ORC5, ORC6, OSGIN2, OTUB1, OTUD1, OTUD4, OTUD5, OXSR1, P4HA1, PAICS, PAK1, PAK2, PAK3, PAK4, PAK5, PALB2, PAN2, PAN3,
PARG, PARN, PARP1, PARP11, PARP2, PARP3, PARP4, PASK, PAX2, PAX3, PAX7, PAXIP1, PBK, PBRM1, PBX1, PCBP4, PCGF2, PCLAF, PCNA, PCNT, PCP2, PCSK1, PCSK5, PCSK7, PCSK9,
PDE10A, PDE11A, PDE12, PDE2A, PDE4A, PDE4B, PDE4C, PDE4D, PDE5A, PDE6A, PDE6B, PDE6C, PDE7A, PDE7B, PDE9A, PDGFB, PDGFRA, PDGFRB, PDIK1L, PDLIM7, PDP1, PDP2, PDRG1, PDS5A, PDX1,
PEAR1, PEG3, PER1, PER2, PER3, PERP, PEX2, PGK1, PGK2, PGM1, PGR, PHB2, PHC2, PHC3, PHF11, PHF21A, PHF21B, PHF6, PHF7, PHLPP1, PHLPP2, PI3, PI4KA, PI4KB, PIAS1,
PIAS2, PIAS3, PIAS4, PIDD1, PIF1, PIK3C2A, PIK3C2B, PIK3C2G, PIK3C3, PIK3CA, PIK3CB, PIK3CD, PIK3CG, PIK3R1, PIM1, PIM2, PIM3, PINX1, PIWIL1, PIWIL2, PIWIL3, PIWIL4, PJA1, PJA2, PKM,
PKMYT1, PLA2G15, PLA2G2A, PLA2G4A, PLAG1, PLK1, PLK2, PLK3, PLK4, PLK5, PLRG1, PLXNB1, PMAIP1, PML, PMS1, PMS2, PNCK, PNKP, POGZ, POLA1, POLA2, POLB, POLD1, POLD2, POLD3,
POLDIP3, POLE, POLE2, POLE3, POLE4, POLH, POLI, POLK, POLL, POLM, POLN, POLQ, POLR1A, POLR1F, POLR2A, POMC, POMP, POP7, POT1, POTEE, POTEF, POTEI, POTEJ, POU5F1, PP2D1,
PPA1, PPARG, PPARGC1A, PPEF1, PPEF2, PPIL3, PPM1A, PPM1B, PPM1D, PPM1E, PPM1F, PPM1G, PPM1K, PPM1L, PPM1N, PPP1CA, PPP1CB, PPP1CC, PPP1R13B, PPP1R13L, PPP1R7, PPP2CA, PPP2CB, PPP2R1A, PPP2R2A,
PPP2R2B, PPP2R5A, PPP2R5B, PPP2R5C, PPP2R5D, PPP2R5E, PPP3CA, PPP3CB, PPP3CC, PPP4C, PPP4R1, PPP4R2, PPP4R3A, PPP4R3B, PPP5C, PPP5D1P, PPP6C, PPP6R1, PPP6R3, PPTC7, PPY, PRAM1, PRC1, PRDM10, PRDX1,
PRDX2, PRDX3, PRDX4, PRDX6, PRIM1, PRIM2, PRIMA1, PRKAA1, PRKAA2, PRKAB1, PRKAB2, PRKACA, PRKACB, PRKACG, PRKAG1, PRKAG2, PRKAG3, PRKAR1A, PRKAR1B, PRKAR2A, PRKAR2B, PRKCD, PRKDC, PRKG1, PRKG2,
PRKN, PRKX, PRL, PRMT1, PRMT2, PRMT3, PRMT5, PRMT6, PRMT8, PROM1, PRPF19, PRPF38B, PRPH, PRRT2, PRSS1, PSEN1, PSKH1, PSKH2, PSMC1, PSMC3IP, PSMC6, PSMD12, PSMD14, PSMD2, PSMD5,
PSMD7, PSME3, PTBP1, PTBP2, PTBP3, PTCH1, PTCH2, PTCHD3, PTCRA, PTEN, PTF1A, PTGDR, PTGS2, PTPA, PTPDC1, PTPN1, PTPRD, PTPRK, PTTG1, PUF60, PUM1, PUM2, R3HCC1L, RAB3IL1, RAB3IP,
RACGAP1, RAD1, RAD17, RAD18, RAD21, RAD21L1, RAD23A, RAD23B, RAD50, RAD51, RAD51AP1, RAD51B, RAD51C, RAD51D, RAD52, RAD54B, RAD54L, RAD54L2, RAD9A, RAD9B, RADIL, RAF1, RAG1, RAI1, RANBP1,
RANBP2, RANBP6, RARA, RASGRF1, RASIP1, RASL12, RASSF1, RASSF2, RAVER1, RB1, RB1CC1, RBBP4, RBBP7, RBBP8, RBFOX1, RBL1, RBL2, RBM12, RBM12B, RBM25, RBM3, RBM43, RBX1, RCC1, RCHY1,
REC114, REC8, RECQL, RECQL4, RECQL5, REL, RELA, REM1, REPIN1, RERE, REV1, REV3L, REXO1, REXO4, RFC1, RFC2, RFC3, RFC4, RFC5, RFX2, RFX3, RFX4, RFX5, RFX6, RFX7,
RFX8, RGCC, RGPD1, RGPD2, RGPD3, RGPD4, RGPD5, RGPD6, RGPD8, RHEB, RHOA, RHOG, RIF1, RING1, RINT1, RITA1, RLIM, RMI1, RMI2, RNASE1, RNASEH1, RNASEH2A, RNASEL, RND2, RNF103,
RNF11, RNF111, RNF115, RNF122, RNF126, RNF130, RNF150, RNF168, RNF181, RNF2, RNF20, RNF212, RNF212B, RNF215, RNF24, RNF32, RNF38, RNF4, RNF40, RNF43, RNF44, RNF6, RNF7, RNF8, RNPS1,
ROCK1, RORA, RORB, RORC, RPA1, RPA2, RPA3, RPA4, RPAP3, RPGR, RPL11, RPL38, RPL5, RPP30, RPRM, RPS15, RPS15A, RPS19, RPS19BP1, RPS20, RPS27A, RPS3A, RPS6, RPS6KB1, RPTOR,
RRM1, RRM2, RRM2B, RSPH1, RSPO2, RTEL1, RTL10, RTL5, RUNX1, RUNX1T1, RUNX2, RUNX3, RUVBL1, RUVBL2, S100A4, S100B, SAC3D1, SAE1, SAMD4A, SAMD4B, SAMHD1, SAP30, SAPCD2, SARDH, SASS6,
SAT1, SAT2, SATL1, SBDS, SCARF1, SCARF2, SCG2, SCO2, SDHB, SDHC, SDHD, SEM1, SEMA4F, SEMA5A, SEMA5B, SEMA6A, SEMA6C, SEMA6D, SENP1, SEPTIN1, SEPTIN12, SEPTIN2, SEPTIN3, SEPTIN4, SEPTIN5,
SEPTIN7, SEPTIN9, SERPINB5, SESN1, SESN2, SETBP1, SETD1A, SETD1B, SETD2, SETD7, SETDB1, SETDB2, SETMAR, SETX, SFN, SFPQ, SH3PXD2A, SH3PXD2B, SHH, SHPRH, SIAH2, SIL1, SIM1, SIN3A, SIRT1,
SIRT2, SIRT3, SIRT4, SIRT5, SIRT6, SIRT7, SIX1, SKA1, SKA3, SKP1, SKP2, SLAMF1, SLBP, SLC12A9, SLC16A10, SLC17A5, SLC1A7, SLC25A16, SLC26A3, SLC26A8, SLC2A1, SLC2A10, SLC2A12, SLC2A13, SLC2A6,
SLC2A8, SLC38A3, SLC39A1, SLC39A9, SLC45A3, SLC4A7, SLC67A1, SLC6A15, SLC6A16, SLC6A17, SLC6A18, SLC6A19, SLC6A2, SLC6A20, SLC6A3, SLC6A4, SLC7A1, SLC7A11, SLC9A9, SLF1, SLK, SLX1A, SLX1B, SLX4, SMAD2,
SMAD3, SMAD4, SMAD7, SMAD9, SMARCA1, SMARCA2, SMARCA4, SMARCA5, SMARCAD1, SMARCAL1, SMARCB1, SMARCC1, SMC1A, SMC1B, SMC2, SMC3, SMC4, SMC5, SMC6, SMG1, SMG6, SMPD2, SMYD1, SMYD2, SMYD3,
SMYD4, SMYD5, SNAI1, SNAI2, SNCA, SNIP1, SNRNP35, SNRNP70, SNRPB, SNRPC, SNRPN, SOD1, SOD2, SOD3, SOX2, SOX4, SP1, SPAG1, SPAG6, SPC24, SPC25, SPIDR, SPO11, SPON1, SPRTN,
SPRY2, SRBD1, SRC, SRCAP, SRD5A2, SRPK1, SRPK2, SRPK3, SRSF1, SRSF2, SRSF4, SRSF5, SRSF6, SRSF9, SSH1, SSH2, SSH3, SSNA1, SSRP1, STAB1, STAB2, STAG2, STARD9, STAT1, STAT3,
STAT5A, STAT5B, STK11, STK17B, STK24, STK25, STK26, STK3, STK4, STK40, STMN1, STN1, STRAP, STYX, STYXL1, STYXL2, SUCLG1, SUCLG2, SUDS3, SULT1E1, SUMO1, SUMO2, SUMO3, SUN1, SUPT16H,
SUPT6H, SUV39H1, SUV39H2, SUZ12, SYCP3, SYNRG, TAB1, TAB2, TACC3, TADA2A, TADA3, TAF1, TAF1L, TAF2, TAF3, TAF5L, TAL1, TBC1D2, TBC1D2B, TBC1D30, TBCE, TBL1XR1, TBP, TBPL1, TBPL2,
TBX1, TBX2, TCF20, TCHP, TCIM, TDG, TDP1, TDP2, TDRD3, TDRD5, TDRD9, TEKT2, TELO2, TEN1, TEN1-CDK3, TENT2, TENT4A, TENT4B, TERF1, TERF2, TERT, TET2, TEX264, TFAM, TFDP1,
TFF2, TFPI, TGFB1, TGFBR1, TGFBR2, TGM2, TGM5, THAP1, THAP12, THBS1, THOC2, THRAP3, THYN1, TIA1, TIAL1, TICRR, TIGAR, TIMELESS, TINF2, TIPIN, TIPRL, TK1, TLK1, TLR2, TLR4,
TLX1, TMPRSS2, TMPRSS3, TMTC1, TMTC2, TMTC3, TMTC4, TNF, TNFAIP6, TNFRSF10A, TNFRSF10B, TNFRSF10D, TNFRSF11A, TNFRSF13C, TNFRSF1A, TNFSF10, TNFSF11, TNFSF4, TNKS, TNKS2, TNPO1, TNPO2, TNS1, TNS2, TNS3,
TNS4, TOM1, TOMM34, TONSL, TOP1, TOP1MT, TOP2A, TOP2B, TOP3A, TOP3B, TOPBP1, TOPORS, TOX, TOX2, TOX3, TOX4, TP53, TP53AIP1, TP53BP1, TP53BP2, TP53INP1, TP63, TP73, TPR, TPTE,
TPTE2, TPX2, TRAIP, TRAP1, TREX1, TREX2, TRH, TRIB1, TRIB2, TRIB3, TRIM17, TRIM23, TRIM24, TRIM28, TRIP12, TRIP13, TRRAP, TSC2, TSHR, TSSK1B, TSSK2, TSSK3, TSSK4, TSSK6, TST,
TTBK1, TTBK2, TTC16, TTC24, TTC28, TTC3, TTC32, TTC5, TTI1, TTK, TTLL11, TTLL6, TTLL7, TTN, TTR, TUBGCP2, TUT1, TUT4, TUT7, TWIST1, TWNK, TXN, TYMS, TYR, U2AF1,
UBA1, UBA2, UBA52, UBA6, UBA7, UBB, UBC, UBE2A, UBE2B, UBE2C, UBE2D1, UBE2D2, UBE2D3, UBE2D4, UBE2E1, UBE2E2, UBE2E3, UBE2I, UBE2K, UBE2L3, UBE2N, UBE2O, UBE2S, UBE2T, UBE2U,
UBE2V1, UBE2V2, UBE3A, UBE4B, UBLCP1, UBR1, UBR5, UBTF, UBTFL1, UBXN7, UCHL5, UCN, UFD1, UHRF1, UIMC1, UMPS, UNC45A, UNC45B, UNG, UNK, UNKL, UPF1, USH2A, USP1, USP11,
USP25, USP28, USP3, USP39, USP4, USP44, USP6, USP7, VCAN, VCL, VCP, VCX, VCX2, VCX3A, VCX3B, VEGFA, VEPH1, VHL, VIM, VPS11, VPS72, VRK1, VRK2, VRK3, WAC,
WDFY2, WDHD1, WDR18, WDR25, WDR38, WDR48, WDR5, WDR59, WDR76, WDR83, WDR97, WDTC1, WEE1, WEE2, WIPI1, WIPI2, WNT1, WNT2, WRN, WRNIP1, WT1, WWOX, XAB2, XBP1, XIAP,
XK, XPA, XPC, XPO1, XPOT, XRCC1, XRCC2, XRCC3, XRCC4, XRCC5, XRCC6, XRN1, XRN2, YAP1, YEATS4, YTHDC2, YWHAB, YWHAE, YWHAG, YWHAH, YWHAQ, YWHAZ, YY1, ZBTB16, ZBTB24,
ZBTB7A, ZC3H13, ZCCHC14, ZCCHC2, ZEB1, ZFHX3, ZFP36, ZFP36L1, ZFP42, ZFPM1, ZFX, ZFYVE19, ZFYVE9, ZGRF1, ZIM2, ZIM3, ZKSCAN7, ZMYM2, ZMYND15, ZNF101, ZNF121, ZNF143, ZNF207, ZNF217, ZNF266,
ZNF283, ZNF331, ZNF350, ZNF365, ZNF436, ZNF44, ZNF445, ZNF449, ZNF479, ZNF501, ZNF541, ZNF566, ZNF569, ZNF598, ZNF629, ZNF668, ZNF688, ZNF689, ZNF695, ZNF714, ZNF724, ZNF726, ZNF738, ZNF76, ZNF766,
ZNF770, ZNF788P, ZNF850, ZNF90, ZNFX1, ZNRF3, ZRANB3, ZSCAN10, ZSWIM2, ZW10, ZWILCH, ZWINT

Kinase: CHEK2 (checkpoint kinase 2)
